# eisosome assembly

Organism: Schizosaccharomyces pombe
Source: Gene Ontology annotations
Aspect: biological process
Evidence codes: IBA biological aspect of ancestor; IDA direct assay; IMP mutant phenotype; ISO sequence orthology

The aggregation, arrangement and bonding together of a set of components to form an eisosome, a cell part that is composed of the eisosome membrane and eisosome filaments. The eisosome membrane, also called the MCC domain, is a furrow-like plasma membrane sub-domain with associated integral transmembrane proteins. The eisosome filaments form a scaffolding lattice on the cytoplasmic face of the membrane.

Genes annotated directly (4):
- eis1 (eisosome assembly protein Eis1): involved in, IBA
- fhn1 (eisosome assembly protein Fhn1): involved in, IMP PMID:21900489; IBA
- pil1 (lipid binding protein Pil1): involved in, IMP PMID:21900489; IDA PMID:28659415; IBA
- pil2 (eisosome BAR domain-containing protein Pil2): involved in, ISO; IBA

Identifier: GO:0070941
Parent terms: is a cellular component assembly
